# Jam2

Organism: Mus musculus
Source: miEAA, miRTarBase mature

microRNAs (3):
mmu-let-7b-5p, mmu-miR-324-3p, mmu-miR-34b-5p
